# GO0001547 antral ovarian follicle growth

Organism: Homo sapiens
Source: miEAA, miRWalk GO mature

microRNAs (30):
hsa-miR-23a-3p, hsa-miR-151a-3p, hsa-miR-744-5p, hsa-miR-30b-5p, hsa-miR-503-5p, hsa-miR-192-5p, hsa-miR-185-5p, hsa-miR-125b-5p, hsa-miR-342-5p, hsa-miR-26a-5p, hsa-miR-9-5p, hsa-miR-335-5p, hsa-miR-26b-5p, hsa-miR-195-5p, hsa-miR-103a-3p, hsa-miR-15b-5p, hsa-let-7c-5p, hsa-miR-96-5p, hsa-miR-15a-5p, hsa-miR-92a-3p, hsa-miR-155-5p, hsa-miR-215-5p, hsa-miR-222-3p, hsa-miR-221-3p, hsa-miR-615-3p,
hsa-miR-197-3p, hsa-miR-16-5p, hsa-miR-182-5p, hsa-miR-107, hsa-miR-424-5p
